GO term: negative regulation of low-density lipoprotein particle clearance
Species: Rattus norvegicus
Database: Gene Ontology annotations
Description: Any process that decreases the rate, frequency or extent of low-density lipoprotein particle clearance. Low-density lipoprotein particle clearance is the process in which a low-density lipoprotein particle is removed from the blood via receptor-mediated endocytosis and its constituent parts degraded.
Identifier: GO:0010989
Parent terms: is a negative regulation of lipoprotein particle clearance; is a regulation of low-density lipoprotein particle clearance
Regulates: negatively regulates low-density lipoprotein particle clearance
Aspect: biological process
Evidence codes: IBA biological aspect of ancestor; IDA direct assay; IEA electronic annotation; IMP mutant phenotype; ISO sequence orthology

Genes annotated directly (8):
- Csk (C-terminal Src kinase): involved in, IDA PMID:10884975
- Pcsk9 (proprotein convertase subtilisin/kexin type 9): involved in, IEA; ISO
- Itgav (integrin subunit alpha V): acts upstream of or within, ISO
- Mir185 (microRNA 185): acts upstream of, ISO | involved in, ISO
- Apoc3 (apolipoprotein C3): involved in, IBA; ISO
- Itgb3 (integrin subunit beta 3): acts upstream of or within, ISO
- Abcc8 (ATP binding cassette subfamily C member 8): involved in, IMP PMID:23828271
- Mylip (myosin regulatory light chain interacting protein): involved in, IEA; ISO

Genes annotated directly: involved in, ISO (11):
- Il19 (interleukin 19)
- Khsrp (KH-type splicing regulatory protein)
- Ldlr (low density lipoprotein receptor)
- Mir106a (microRNA 106a)
- Mir133a1 (microRNA 133a-1)
- Mir148a (microRNA 148a)
- Mir17 (microRNA 17)
- Mir199a2 (microRNA 199a-2)
- Mir27a (microRNA 27a)
- Mir27b (microRNA 27b)
- Mir3582 (microRNA 3582)
